Organism: Homo sapiens
Source: Human Phenotype Ontology gene annotations

Genes with this phenotype in their diseases (5):
- CITED2 (Cbp/p300 interacting transactivator with ED-rich tail 2): Atrial septal defect, sinus venosus type (ORPHA:99105, occasional)
- COX7B (cytochrome c oxidase subunit 7B): linear skin defects with multiple congenital anomalies 1 (OMIM:309801, 1/8)
- HCCS (holocytochrome c synthase): linear skin defects with multiple congenital anomalies 1 (OMIM:309801, 1/8)
- MT-CYB (mitochondrially encoded cytochrome b): Histiocytoid cardiomyopathy (ORPHA:137675, occasional)
- NDUFB11 (NADH:ubiquinone oxidoreductase subunit B11): linear skin defects with multiple congenital anomalies 1 (OMIM:309801, 1/8)

Phenotype: Junctional ectopic tachycardia
Junctional ectopic tachycardia (JET) is a unique type of supraventricular arrhythmia defined by narrow QRS complex and atrioventricular (AV) dissociation or retrograde atrial conduction in a 1:1 pattern.
Identifier: HP:0011716
Parent terms: is a AV nodal tachycardia
